Organism: Homo sapiens
Source: miEAA, GO Annotations indirect mature

microRNAs (1):
hsa-miR-197-3p

microRNA set: response to thyroid hormone (GO:0097066)
